Organism: Homo sapiens
Source: Harmonizome dataset GO Biological Process Annotations 2015
Set type: biological process

Genes (78):
- ARID5A (AT-rich interaction domain 5A)
- ARRB1 (arrestin beta 1)
- ASXL2 (ASXL transcriptional regulator 2)
- ATRX (ATRX chromatin remodeler)
- BCL6 (BCL6 transcription repressor)
- BECN1 (beclin 1)
- BRCA1 (BRCA1 DNA repair associated)
- BRD7 (bromodomain containing 7)
- CCNB1 (cyclin B1)
- CDK9 (cyclin dependent kinase 9)
- CTBP1 (C-terminal binding protein 1)
- CTNNB1 (catenin beta 1)
- CTR9 (CTR9 component of Paf1/RNA polymerase II complex)
- CUL3 (cullin 3)
- DHX36 (DEAH-box helicase 36)
- DLGAP5 (DLG associated protein 5)
- DMRTC2 (DMRT like family C2)
- DNMT1 (DNA methyltransferase 1)
- DNMT3B (DNA methyltransferase 3 beta)
- EED (embryonic ectoderm development)
- ESPL1 (extra spindle pole bodies like 1, separase)
- FOXP3 (forkhead box P3)
- GCG (glucagon)
- H1-5 (H1.5 linker histone, cluster member)
- IL1B (interleukin 1 beta)
- JARID2 (jumonji and AT-rich interaction domain containing 2)
- JDP2 (Jun dimerization protein 2)
- KMT2A (lysine methyltransferase 2A)
- LIF (LIF interleukin 6 family cytokine)
- LPIN1 (lipin 1)
- MAPK3 (mitogen-activated protein kinase 3)
- MEN1 (menin 1)
- MTF2 (metal response element binding transcription factor 2)
- MUC1 (mucin 1, cell surface associated)
- MYB (MYB proto-oncogene, transcription factor)
- NAP1L2 (nucleosome assembly protein 1 like 2)
- NCOR1 (nuclear receptor corepressor 1)
- NIPBL (NIPBL cohesin loading factor)
- NOS1 (nitric oxide synthase 1)
- NSMCE2 (NSE2 SUMO ligase component of SMC5/6 complex)
- OGT (O-linked N-acetylglucosamine (GlcNAc) transferase)
- PAF1 (PAF1 component of Paf1/RNA polymerase II complex)
- PAX7 (paired box 7)
- PAXBP1 (PAX3 and PAX7 binding protein 1)
- PAXIP1 (PAX interacting protein 1)
- PHF1 (PHD finger protein 1)
- PHF19 (PHD finger protein 19)
- PLK1 (polo like kinase 1)
- POT1 (protection of telomeres 1)
- PPARGC1A (PPARG coactivator 1 alpha)
- PRKD1 (protein kinase D1)
- PRKD2 (protein kinase D2)
- PTEN (phosphatase and tensin homolog)
- RB1 (RB transcriptional corepressor 1)
- RNF20 (ring finger protein 20)
- RNF40 (ring finger protein 40)
- RPS6KA4 (ribosomal protein S6 kinase A4)
- RPS6KA5 (ribosomal protein S6 kinase A5)
- RTF1 (RTF1 homolog, Paf1/RNA polymerase II complex component)
- RUVBL2 (RuvB like AAA ATPase 2)
- SART3 (spliceosome associated factor 3, U4/U6 recycling protein)
- SIRT1 (sirtuin 1)
- SKIC8 (SKI8 subunit of superkiller complex)
- SMC5 (structural maintenance of chromosomes 5)
- SNAI2 (snail family transcriptional repressor 2)
- SNW1 (SNW domain containing 1)
- SREBF1 (sterol regulatory element binding transcription factor 1)
- TAL1 (TAL bHLH transcription factor 1, erythroid differentiation factor)
- TERF2 (telomeric repeat binding factor 2)
- TGFB1 (transforming growth factor beta 1)
- TINF2 (TERF1 interacting nuclear factor 2)
- TNKS (tankyrase)
- TNKS2 (tankyrase 2)
- TP53 (tumor protein p53)
- TPR (translocated promoter region, nuclear basket protein)
- UBE2N (ubiquitin conjugating enzyme E2 N)
- VEGFA (vascular endothelial growth factor A)
- WBP2 (WW domain binding protein 2)

Gene list: positive regulation of chromosome organization
Any process that activates or increases the frequency, rate or extent of chromosome organization. (Gene Ontology, GO_2001252)
Link: http://amigo.geneontology.org/amigo/term/GO:2001252
